Organism: Pseudomonas aeruginosa PAO1
Source: Gene Ontology annotations
Aspect: biological process
Evidence codes: IEA electronic annotation

Genes annotated directly (2):
- PA1549 (cation-transporting P-type ATPase): involved in, IEA
- PA3920 (metal transporting P-type ATPase): involved in, IEA

Further genes annotated to more specific terms (1):
- czcB (resistance-nodulation-cell division (RND) divalent metal cation efflux membrane fusion protein CzcB)

GO term: copper ion transmembrane transport
The directed movement of copper cation across a membrane.
Identifier: GO:0035434
Synonyms: copper cation transmembrane transport; copper ion membrane transport
Parent terms: is a copper ion transport; is a monoatomic cation transmembrane transport
Child terms with annotated genes: plasma membrane copper ion transport (1); copper ion export (1)
